# htr5a

Organism: Homo sapiens
Source: Harmonizome dataset GeneRIF Biological Term Annotations
Set type: biological term
Association: gene-biological term associations from literature-supported statements describing functions of genes
Measurement: association by literature curation

5-hydroxytryptamine (serotonin) receptor 5A, G protein-coupled. The neurotransmitter serotonin (5-hydroxytryptamine, 5-HT) has been implicated in a wide range of psychiatric conditions and also has vasoconstrictive and vasodilatory effects. The gene described in this record is a member of 5-hydroxytryptamine (serotonin) receptor family and encodes a multi-pass membrane protein that functions as a receptor for 5-hydroxytryptamine and couples to G-proteins. This protein has been shown to function in part through the regulation of intracellular Ca2+ mobilization. [provided by RefSeq, Jul 2008] (NCBI Entrez Gene Database, 3361)

Genes (2):
- HTR5A (5-hydroxytryptamine receptor 5A)
- TPH1 (tryptophan hydroxylase 1)
